GO term: negative regulation of viral transcription
Species: Sus scrofa
Database: Gene Ontology annotations
Description: Any process that stops, prevents, or reduces the frequency, rate or extent of viral transcription.
Identifier: GO:0032897
Synonyms: down regulation of viral transcription; down-regulation of viral transcription; downregulation of viral transcription
Parent terms: is a regulation of viral transcription; is a negative regulation of viral process
Regulates: negatively regulates viral transcription
Aspect: biological process
Evidence codes: IEA electronic annotation

Genes annotated directly: involved in, IEA (4):
- UBP1 (upstream binding protein 1)
- HEXIM1 (HEXIM P-TEFb complex subunit 1)
- TRIM27 (tripartite motif containing 27)
- LARP7 (La ribonucleoprotein 7, transcriptional regulator)
